DG(14:1n5/0:0/20:3n6)
Homo sapiens, Harmonizome dataset HMDB Metabolites of Enzymes

Link: http://www.hmdb.ca/metabolites/HMDB56145
Set type: metabolite
Association: protein-metabolite associations by manual literature curation
Measurement: association by literature curation

Genes (108):
LIPC, PLCB3, BRAF, PLPP1, TRPC3, TNS2, DGAT2L6, PLPP2, AGK, PNLIP, PNLIPRP2, UNC13B, CDC42BPG, PLCB1, RASGRP1, DGKA, CEL, PLCG2, VAV3, PLCD3, CHPT1, PRKCD, KSR1, PRKCZ, PRKCQ,
MOGAT3, CDS2, PRKCH, CDIPT, SLC27A1, SGMS1, DGKQ, PRKCI, RASGRP2, UNC13C, DAGLA, MOGAT1, TRPC7, PLPP3, MOGAT2, CDC42BPB, DGKH, GMIP, DGAT2, DGAT1, PLCD1, PLCZ1, PCYT1A, TRPC6, PRKCG,
PNPLA4, PITPNM1, ARAF, RASGRP4, DGKE, VAV2, PLEKHM1, UNC13A, KSR2, PRKD2, RAPGEF2, DEF8, AKAP13, SGMS2, PNPLA2, PLCH2, PNLIPRP3, DAGLB, PRKD1, CDS1, PNPLA3, AWAT2, PRKCA, PGS1, STAC3,
LIPE, LIPF, ARHGAP45, PLCB2, MYO9B, PRKD3, GAL3ST1, PLCE1, PLCG1, PRKCB, RAF1, DGKB, LIPG, AWAT1, ARHGEF2, RASSF1, DGKI, PLEKHM3, PLCB4, CIT, PNLIPRP1, ROCK2, DGKG, PLCH1, DGKK,
PRKCE, ARHGEF28, DGKD, ROCK1, ARHGAP29, LPL, PLCD4, CDC42BPA
